GO term: signaling receptor activator activity
Species: Canis lupus familiaris
Database: Gene Ontology annotations
Description: The function of interacting (directly or indirectly) with receptors such that the proportion of receptors in the active form is increased.
Identifier: GO:0030546
Synonyms: signalling receptor activator activity
Parent terms: is a signaling receptor regulator activity; is a molecular function activator activity
Child terms with annotated genes: transmembrane receptor protein tyrosine kinase activator activity (8); acetylcholine receptor activator activity (3); receptor ligand activity (442)
Aspect: molecular function
Further genes annotated only to more specific terms: 447
Evidence codes: IEA electronic annotation

Genes annotated directly: enables, IEA (5):
AGRN, APP, ENG, JAK2, PRKCE
